Gene list: DG(20:5n3/0:0/20:5n3)
Species: Homo sapiens
Database: Harmonizome dataset HMDB Metabolites of Enzymes
Link: http://www.hmdb.ca/metabolites/HMDB56381
Set type: metabolite
Association: protein-metabolite associations by manual literature curation
Measurement: association by literature curation

Genes (108):
AGK, AKAP13, ARAF, ARHGAP29, ARHGAP45, ARHGEF2, ARHGEF28, AWAT1, AWAT2, BRAF, CDC42BPA, CDC42BPB, CDC42BPG, CDIPT, CDS1, CDS2, CEL, CHPT1, CIT, DAGLA, DAGLB, DEF8, DGAT1, DGAT2, DGAT2L6,
DGKA, DGKB, DGKD, DGKE, DGKG, DGKH, DGKI, DGKK, DGKQ, GAL3ST1, GMIP, KSR1, KSR2, LIPC, LIPE, LIPF, LIPG, LPL, MOGAT1, MOGAT2, MOGAT3, MYO9B, PCYT1A, PGS1, PITPNM1,
PLCB1, PLCB2, PLCB3, PLCB4, PLCD1, PLCD3, PLCD4, PLCE1, PLCG1, PLCG2, PLCH1, PLCH2, PLCZ1, PLEKHM1, PLEKHM3, PLPP1, PLPP2, PLPP3, PNLIP, PNLIPRP1, PNLIPRP2, PNLIPRP3, PNPLA2, PNPLA3, PNPLA4,
PRKCA, PRKCB, PRKCD, PRKCE, PRKCG, PRKCH, PRKCI, PRKCQ, PRKCZ, PRKD1, PRKD2, PRKD3, RAF1, RAPGEF2, RASGRP1, RASGRP2, RASGRP4, RASSF1, ROCK1, ROCK2, SGMS1, SGMS2, SLC27A1, STAC3, TNS2,
TRPC3, TRPC6, TRPC7, UNC13A, UNC13B, UNC13C, VAV2, VAV3
